Gene set: MP_ABNORMAL_EMBRYONIC_TISSUE_CELL_APOPTOSIS
Species: Mus musculus
Database: MSigDB 2026.2.Mm, Mammalian Phenotype Ontology
Description: change in the timing or the number of cells in embryonic tissue undergoing programmed cell death
Exact source: MP:0013503

Members (170):
Meis2, Ubr5, Aifm1, Smg1, Gins1, Ddi2, Tjp2, Bub1b, Atp2c1, Traip, Hnf4a, Fbxl5, Rnf7, Mga, Gata6, Borcs6, Nusap1, Rbx1, Ube2i, G6pdx, Fras1, Dmbt1, Nanog, Arb2a, Chd8,
Wt1, Nedd4, Stip1, Gclc, Ercc6l, Fxn, Creld1, Cep135, Prtg, Paxip1, Fn1, Ovol2, Ncapg2, Bcl2, Wdr4, Cdk11b, Adar, Cpap, Cdk7, Smarcb1, Kat7, Zc3h4, Kat8, Cnbp, Usp36,
Ahctf1, Emx2, Daxx, Rnaseh1, Ddx11, Zic2, Gng5, Tsc1, Odc1, Amer1, Smarca5, Bmpr1a, Npm1, Ret, Ttn, Slk, Dab2, Clpp, Vegfa, Exosc1, Fktn, Hand2, Prickle1, Amn, Ubr2,
Lama1, Ugcg, Eya1, Gadd45gip1, Noa1, Mad2l1, Aurkb, Ccdc93, Cdx2, Hus1, Mapk14, Mpi, Hspa5, Sox10, Immt, Mdm4, Setd5, Rad51, Fgf8, Nle1, Taf10, Chek1, Ilk, Eloa, Topbp1,
Thoc6, Brd2, Noc4l, Usp17lc, Kdm2b, Dnmt1, Pold1, Gins4, Chd1, Ptpmt1, Chordc1, Foxa2, Zfp949, Ctnnbip1, Sall1, Kdm2a, Vps41, Srrt, Cul4b, Notch2, Rev3l, Dnaaf2, Tjp1, Slc8a1, Thoc1,
Raf1, Rbbp4, Becn1, Kat2a, Tpt1, Cdh4, Uba3, Bmp4, Lemd3, Suz12, Pole4, Polb, Osr1, Dhx9, Cdc20, Wee1, Gdi2, Dad1, Etv2, Efnb2, Mcm10, Msgn1, Rheb, Hif1a, Nbn,
Polr1d, Terf1, Dot1l, Spint1, Terc, Ctcf, Rest, Zpr1, Mis18a, Nabp2, Dido1, Apex1, Prpf19, Grem1, Foxi3, Rbm24, Txn2, Xrcc2, Cops5, Htt
